Organism: Homo sapiens
Source: miEAA, GO Annotations mature

microRNAs (1):
- hsa-miR-145-5p

microRNA set: negative regulation of somatic stem cell division (GO:1904676)
